Drug targets in DrugBank (Homo sapiens), drug, status and target genes

7-methyl-guanosine-5'-triphosphate (experimental): EIF4E
LY2275796 (status not stated): EIF4E
3,4-Dichloroisocoumarin (experimental): ELANE, CFD
Alpha-1-proteinase inhibitor (approved): ELANE
Alvelestat (status not stated): ELANE
DMP-777 (status not stated): ELANE
Depelestat (status not stated): ELANE
Elafin (status not stated): ELANE, PRTN3
Freselestat (experimental): ELANE, CELA1
Mdl 101,146 (experimental): ELANE, CELA1
Sivelestat (status not stated): ELANE, CELA1
Tiprelestat (status not stated): ELANE, PRTN3
Rofecoxib (approved, withdrawn): ELN, PTGS2
N-cyclohexyltaurine (experimental): EN2, SULT2B1
Carotuximab (status not stated): ENG
2-phospho-D-glyceric acid (experimental): ENO3
Phosphonoacetohydroxamic Acid (experimental): ENO3
2-OXOHEPTYLPHOSPHONIC ACID (experimental): ENOPH1
Kelatorphan (experimental): ENPEP, ANPEP, LTA4H
QGC-001 (status not stated): ENPEP, DNPEP
Cudetaxestat (status not stated): ENPP2
Belzutifan (approved): EPAS1
PT-2385 (status not stated): EPAS1, HIF1A
Citatuzumab Bogatox (status not stated): EPCAM
Hypromellose (approved): EPCAM
ING-1 (status not stated): EPCAM
Oportuzumab monatox (status not stated): EPCAM
5-[(2-methyl-5-{[3-(trifluoromethyl)phenyl]carbamoyl}phenyl)amino]pyridine-3-carboxamide (experimental): EPHA7
Chlortetracycline (approved): EPHB1, PADI4, PNLIP, ARF1
3-({4-[(5-CHLORO-1,3-BENZODIOXOL-4-YL)AMINO]PYRIMIDIN-2-YL}AMINO)BENZAMIDE (experimental): EPHB4
3-({4-[(5-chloro-1,3-benzodioxol-4-yl)amino]pyrimidin-2-yl}amino)benzenesulfonamide (experimental): EPHB4
N'-(3-CHLORO-4-METHOXY-PHENYL)-N-(3,4,5-TRIMETHOXYPHENYL)-1,3,5-TRIAZINE-2,4-DIAMINE (experimental): EPHB4
N'-(5-CHLORO-1,3-BENZODIOXOL-4-YL)-N-(3,4,5- TRIMETHOXYPHENYL)PYRIMIDINE-2,4-DIAMINE (experimental): EPHB4
N'-(5-CHLORO-1,3-BENZODIOXOL-4-YL)-N-(3-MORPHOLIN-4-YLPHENYL)PYRIMIDINE-2,4-DIAMINE (experimental): EPHB4
N'-(5-chloro-1,3-benzodioxol-4-yl)-N-(3-methylsulfonylphenyl)pyrimidine-2,4-diamine (experimental): EPHB4
N-(5-chloro-1,3-benzodioxol-4-yl)-6-methoxy-7-(3-piperidin-1-ylpropoxy)quinazolin-4-amine (experimental): EPHB4
N-[3-[[4-[(5-CHLORO-1,3-BENZODIOXOL-4-YL)AMINO]PYRIMIDIN-2-YL]AMINO]PHENYL]METHANESULFONAMIDE (experimental): EPHB4
Tesevatinib (status not stated): EPHB4, EGF, ERBB2
1,3-diphenylurea (experimental): EPHX2
4-{[(CYCLOHEXYLAMINO)CARBONYL]AMINO}BUTANOIC ACID (experimental): EPHX2
